NK Cells
Homo sapiens, Enrichr library PanglaoDB Augmented 2021

Set type: marker genes of a cell type
Resource: https://panglaodb.se/

Genes (157):
JAML, XCL2, CD244, PTPRC, CLEC2D, MYO1F, FHL2, GZMK, GIMAP1, ICOS, GPR171, TAGAP, DUSP2, TRBV19, BIN2, CXCR4, CYTIP, CCL5, ITGAL, ARHGAP30, ARHGAP9, CMA1, CD52, PSTPIP1, CCL3,
PARVG, FASLG, GZMH, AHR, FGR, TXK, CD96, CCR5, LAT, CD8B, CD2, PYHIN1, IL10RA, NCR3, CYTH4, CD48, ZAP70, TRGV10, CSF2, HCST, IL18RAP, XCL1, CD7, SIGLEC7, GPR65,
CHSY1, LCP2, CST7, KLRC1, IL18R1, CD40LG, IL32, TRAC, FGFBP2, LTB, TIGIT, ITGAX, TRAF3IP3, SERPINB9, FCRL6, ITK, TRDC, SAMD3, AOAH, HMBOX1, SLA, IL2RG, GZMA, CD6, GZMB,
DOK2, CD3E, HSD11B1, SLAMF7, IL16, KLRF1, DPEP2, CTSW, CD5, FCGR3A, PRF1, SNX20, SLAMF1, TRGC2, GBP5, TGFB1, CD300A, SH2D1A, NKG7, CD8A, TBX21, UBASH3A, CXCR3, CCL4, SH2D2A,
KIR3DL1, SEMA6D, KLRK1, GZMM, TRAT1, ITGAM, TNFSF8, SLAMF6, KLRC2, CD247, VNN2, KLRG1, EVI2B, ITGA2, GIMAP5, KLRB1, SELPLG, GIMAP4, KLRD1, GNLY, GMFG, SPON2, P2RY10, PCDH15, NCR1,
CD3G, S1PR4, ADAMTS14, KIR2DL1, LILRB1, STYK1, CD27, THEMIS, IFNG, TRBC1, ZBTB16, KIT, LAIR2, IL12RB1, SELL, CD53, GRAP2, CD3D, CD33, S100A4, SASH3, DPP4, CD69, HOPX, GIMAP7,
RASAL3, C11orf21, DOCK2, ARHGAP25, MYO1G, SIRPG, IL2RB
